GO term: tRNA (cytidine-N5)-methyltransferase activity
Species: Drosophila melanogaster
Database: Gene Ontology annotations
Description: Catalysis of the reaction: a cytidine in tRNA + S-adenosyl-L-methionine = a 5-methylcytidine in tRNA + S-adenosyl-L-homocysteine + H+. This modification can occur on several residues, including cytidine(34), cytidine(40), cytidine(48), and cytidine(49).
Identifier: GO:0016428
Synonyms: tRNA (cytidine-5-)-methyltransferase activity; tRNA (cytosine-5-)-methyltransferase activity
Parent terms: is a tRNA (cytidine) methyltransferase activity
Aspect: molecular function
Evidence codes: IBA biological aspect of ancestor; IEA electronic annotation; ISS sequence or structural similarity

Genes annotated directly (3):
- CG11109 (uncharacterized protein): enables, ISS PMID:37226891
- Mt2 (Methyltransferase 2): enables, IBA
- Nsun2 (NOP2-Sun domain family, member 2): enables, IEA; ISS; IBA; ISS PMID:22541559
